Abnormal Oxidative Phosphorylation MP:0010959
Mus musculus, Enrichr library MGI Mammalian Phenotype Level 4 2024

Set type: genes associated with a phenotype
Resource: http://www.informatics.jax.org/

Genes (22):
ATP5MF-PTCD1, Pabpn1, Npl, Ido1, Trp53inp1, Mtln, Trap1, CYCTP, Cox7a2l, Stim1, Qprt, Hacd2, Tusc2, Slc25a28, Polg, Abcg2, Immt, Sucla2, Bud23, Tmem70, Birc5, Cdk5rap1
